Relations of Homo sapiens PDCD6IP in curated interaction databases, through Pathway Commons

PDCD6IP interacts with AAR2 (BioGRID) [PMID 28515276]; ABAT (BioGRID) [PMID 26344197]; ABCC1 (BioGRID) [PMID 22939629]; ABCG1 (BioGRID) [PMID 31159502]; ABCG4 (BioGRID) [PMID 31159502]; ACE2 (BioGRID) [PMID 34709727, 36057605, 36584595]; ACTC1 (BioGRID) [PMID 12771190]; AGR2 (BioGRID) [PMID 30575818]; AHCYL1 (BioGRID) [PMID 22863883]; ALDH1B1 (BioGRID) [PMID 26344197]; ALDH2 (BioGRID) [PMID 26344197]; ALG2 (BioGRID) [PMID 16004603, 17174262, 18256029, 19520058, 20691033]; ARHGAP24 (BioGRID) [PMID 36168627]; ARL8B (BioGRID) [PMID 35271311]; ARRDC1 (BioGRID) [PMID 21191027]; ARRDC3 (BioGRID) [PMID 21191027]; ASS1 (BioGRID) [PMID 26344197]; ATN1 (HPRD) [PMID 9647693]; BAG3 (BioGRID) [PMID 23824909]; BAP1 (BioGRID) [PMID 35446349]; BIRC3 (BioGRID) [PMID 30948266]; BRCA1 (BioGRID) [PMID 26831064]; BRD4 (BioGRID) [PMID 32416067]; BROX (BioGRID) [PMID 26344197]; BSG (BioGRID) [PMID 34709727].
PDCD6IP interacts with BTF3 (BioGRID) [PMID 33644029]; CARM1 (BioGRID) [PMID 33961781]; CBFB (BioGRID) [PMID 31253590]; CCDC8 (BioGRID) [PMID 24711643]; CCNF (BioGRID) [PMID 36114006]; CD2AP (IntAct/BioGRID/HPRD) [PMID 17428861, 17853893, 31413325]; CDC34 (BioGRID) [PMID 29564676]; CELA2A (BioGRID) [PMID 33961781]; CEP55 (IntAct/DIP/BioGRID/HPRD) [PMID 17556548, 17853893, 18940611, 18948538, 20176808, 25416956 and 4 more]; CFTR (IntAct) [PMID 31324722, 36012204]; CGAS (BioGRID) [PMID 30471916]; CHMP4A (BIND/IntAct/DIP/BioGRID/HPRD) [PMID 14505569, 14505570, 14678797, 17350572, 18511562, 18641129 and 1 more]; CHMP4B (BIND/IntAct/DIP/BioGRID/HPRD) [PMID 12860994, 14505570, 14678797, 17174262, 18434552, 18511562 and 7 more]; CHMP4C (BIND/IntAct/DIP/BioGRID/HPRD) [PMID 14505570, 14678797, 18511562, 21988832]; CLEC4D (BioGRID) [PMID 34709727]; CLEC4E (BioGRID) [PMID 34709727]; CNTROB (IntAct/BioGRID) [PMID 26496610]; COTL1 (BioGRID) [PMID 35831314]; CTNNB1 (BioGRID) [PMID 27684187]; CUL3 (IntAct/BioGRID) [PMID 21145461]; CXCR1 (IntAct/BioGRID) [PMID 21988832]; DLD (IntAct/BioGRID) [PMID 29128334]; DLST (IntAct/BioGRID) [PMID 29128334]; DPP4 (BioGRID) [PMID 34709727]; DRD1 (BioGRID) [PMID 18380665].
PDCD6IP interacts with DRD3 (BioGRID) [PMID 18380665]; DUSP28 (BioGRID) [PMID 28675297]; ECT2 (BioGRID) [PMID 31586073]; EEA1 (BioGRID) [PMID 20929444]; EFTUD2 (BioGRID) [PMID 28515276]; EGFR (IntAct/BioGRID/HPRD) [PMID 12771190, 15456872, 15557335, 24658140, 25402006, 31980649]; ELAVL1 (BioGRID) [PMID 19322201]; ENO1 (BioGRID) [PMID 26344197]; ESD (BioGRID) [PMID 26344197]; EZH2 (BioGRID) [PMID 24457600, 36517590]; EZR (BioGRID) [PMID 22863883]; F2R (BioGRID) [PMID 22547407, 22833563, 26490116]; FBXO43 (BioGRID) [PMID 34645483]; FOXK1 (IntAct) [PMID 37219487]; FYN (IntAct) [PMID 22641034]; G3BP1 (BioGRID) [PMID 26777405]; GABARAP (IntAct) [PMID 20562859]; GABARAPL1 (IntAct) [PMID 20562859]; GABARAPL2 (IntAct) [PMID 20562859]; GEMIN5 (BioGRID) [PMID 35271311]; GFAP (BioGRID) [PMID 12771190]; GLOD4 (BioGRID) [PMID 26344197]; GOLT1B (IntAct/BioGRID) [PMID 26496610]; GOT1 (BioGRID) [PMID 26344197]; GPI (BioGRID) [PMID 22939629].
PDCD6IP interacts with GRB2 (IntAct/BioGRID) [PMID 20936779, 21988832]; GSK3B (BioGRID) [PMID 30711629]; GSTK1 (IntAct/BioGRID) [PMID 17353931]; HAPSTR1 (BioGRID) [PMID 35776542]; HCK (IntAct) [PMID 20670214, 22641034]; HLA-B (IntAct) [PMID 17353931]; HNRNPL (BioGRID) [PMID 28611215]; HSD17B10 (IntAct/BioGRID) [PMID 29128334]; HSPA8 (BioGRID) [PMID 32687490]; HTRA2 (BioGRID) [PMID 26344197]; IFI16 (BioGRID) [PMID 25693804]; IFITM1 (BioGRID) [PMID 34709727]; IFITM3 (BioGRID) [PMID 34709727]; IKBKE (IntAct) [PMID 17353931]; IL1B (BioGRID) [PMID 32597834]; IPO9 (BioGRID) [PMID 22863883]; ITCH (BioGRID) [PMID 26508657]; ITGA4 (BioGRID) [PMID 22623428]; ITSN1 (BioGRID) [PMID 22558309]; ITSN2 (BioGRID) [PMID 22558309]; KEAP1 (IntAct/BioGRID) [PMID 21988832]; KIF14 (BioGRID) [PMID 31586073]; LACTB2 (BioGRID) [PMID 26344197]; LGALS3 (IntAct/DIP) [PMID 19706535]; LGALS9 (BioGRID) [PMID 31995728].
PDCD6IP interacts with LMBR1L (BioGRID) [PMID 31073040]; LRRN1 (IntAct/BioGRID) [PMID 35044719]; LTK (IntAct/BioGRID) [PMID 35384245]; MAP1LC3A (IntAct/BioGRID) [PMID 20562859]; MAP1LC3B (BioGRID) [PMID 33545068]; MAP1LC3C (IntAct) [PMID 20562859]; MAPK1 (IntAct/BioGRID) [PMID 23602568]; MAPK3 (IntAct/BioGRID) [PMID 32707033]; MAPK6 (IntAct/BioGRID) [PMID 21900206]; MASP1 (BioGRID) [PMID 12771190]; MCC (IntAct) [PMID 17353931]; MCTS1 (BioGRID) [PMID 22863883]; MIF (BioGRID) [PMID 26344197]; MKI67 (IntAct/BioGRID) [PMID 26949251]; MYC (BioGRID) [PMID 29467282, 36424410]; NEDD4 (BioGRID) [PMID 20519395]; NEURL2 (BioGRID) [PMID 35551201]; NF2 (BioGRID) [PMID 26549023]; NR2C2 (BioGRID) [PMID 30463901]; NR3C1 (BioGRID) [PMID 31182584]; NRP1 (BioGRID) [PMID 34709727]; NTRK1 (BioGRID) [PMID 25921289]; NUP155 (IntAct/BioGRID) [PMID 35044719]; OTUD5 (IntAct) [PMID 37219487]; PARP1 (BioGRID) [PMID 35013556].
PDCD6IP interacts with PDCD6 (IntAct/DIP/BioGRID/HPRD) [PMID 9880530, 11883939, 12034747, 17196169, 18256029, 18940611 and 3 more]; PDGFRB (BioGRID) [PMID 17082185]; PDHA1 (IntAct/BioGRID) [PMID 29128334]; PEF1 (BioGRID) [PMID 22939629, 26344197]; PHLDA3 (IntAct/BioGRID) [PMID 17353931]; PIH1D1 (BioGRID) [PMID 28515276]; PINK1 (BioGRID) [PMID 31300519]; PIR (BioGRID) [PMID 26344197]; PLEKHA4 (BioGRID) [PMID 31091453]; PLXNA2 (IntAct) [PMID 12421765]; PRDX2 (BioGRID) [PMID 26344197]; PRKN (BioGRID) [PMID 35256949, 35509820]; PTK2 (BioGRID) [PMID 12771190]; PTK2B (IntAct/BioGRID/HPRD) [PMID 12771190, 15557335]; PTP4A3 (IntAct) [PMID 17353931]; PTPN11 (IntAct) [PMID 35384245]; PTPN23 (BioGRID) [PMID 17174262, 34761192]; RAMP3 (IntAct/HPRD) [PMID 16169070]; RHOF (BioGRID) [PMID 31871319]; RNF11 (BIND/IntAct/BioGRID/HPRD) [PMID 15231748]; RNF2 (BioGRID) [PMID 35271311]; RPS6KA2 (IntAct/BioGRID) [PMID 32707033]; RPS6KA3 (IntAct/BioGRID) [PMID 32707033, 35271311]; RUFY1 (BioGRID) [PMID 36282215]; RYBP (IntAct/BioGRID) [PMID 34316702].
PDCD6IP interacts with SAR1B (BioGRID) [PMID 35271311, 35844135]; SCAMP2 (BioGRID) [PMID 35271311]; SDC1 (IntAct) [PMID 22660413]; SDCBP (IntAct/BioGRID) [PMID 22660413]; SDCBP2 (IntAct/BioGRID) [PMID 35044719, 37100772]; SENP3 (BioGRID) [PMID 26511642]; SGSM3 (BioGRID) [PMID 12771190, 17174262]; SH3GL1 (IntAct/DIP/BioGRID/HPRD) [PMID 12034747, 17350572, 17428861, 21988832, 25517094]; SH3GL2 (IntAct/BioGRID/HPRD) [PMID 12034747, 15456872, 17174262, 17350572]; SH3GL3 (HPRD) [PMID 12034747]; SH3KBP1 (IntAct/BioGRID/HPRD) [PMID 10858458, 15456872, 15557335, 17174262, 17428861, 18641129 and 2 more]; SH3RF1 (BioGRID) [PMID 19393081]; SIRT7 (BioGRID) [PMID 22586326]; SLC5A5 (BioGRID) [PMID 31672844]; SNW1 (IntAct/BioGRID) [PMID 20467437]; SOAT1 (IntAct/BioGRID) [PMID 29128334]; SOD1 (IntAct/BioGRID) [PMID 26344197, 29128334]; SPR (BioGRID) [PMID 26344197]; SRC (IntAct/BioGRID/HPRD) [PMID 15557335, 20929444, 32917811]; SRI (BioGRID) [PMID 26344197]; STAM (BioGRID) [PMID 29604273]; STAU1 (BioGRID) [PMID 30948266]; STIP1 (BioGRID) [PMID 33239621]; STK24 (IntAct/BioGRID) [PMID 17353931]; SUMO2 (BioGRID) [PMID 32786267].
PDCD6IP interacts with SUZ12 (IntAct) [PMID 35016035]; SYN2 (BioGRID) [PMID 35271311]; TAB1 (IntAct/BioGRID) [PMID 21900206]; TES (BioGRID) [PMID 28378594]; TEX101 (IntAct/BioGRID) [PMID 30097533]; TEX14 (IntAct) [PMID 37100772]; TFE3 (IntAct) [PMID 17353931]; TFG (IntAct/BioGRID) [PMID 26496610]; TIPARP (BioGRID) [PMID 35439318]; TKT (BioGRID) [PMID 26344197, 35831314]; TMPRSS2 (BioGRID) [PMID 34709727]; TNFRSF10D (IntAct) [PMID 17353931]; TNIP2 (BioGRID) [PMID 21988832, 27609421]; TOLLIP (BioGRID) [PMID 33545068]; TOP3B (BioGRID) [PMID 34709727]; TPI1 (BioGRID) [PMID 26344197]; TPT1 (BioGRID) [PMID 28846114]; TRIM23 (BioGRID) [PMID 35844135]; TRIM33 (BioGRID) [PMID 36261009]; TRIM67 (BioGRID) [PMID 36215168]; TSG101 (BIND/IntAct/BioGRID/HPRD) [PMID 14505569, 14505570, 14519844, 16004603, 17174262, 17229889 and 8 more]; TTF2 (BIND/IntAct/BioGRID/HPRD) [PMID 12927788]; TUBA1A (BioGRID) [PMID 12771190]; TUBB (BioGRID) [PMID 12771190]; TUBG1 (IntAct/BioGRID) [PMID 12771190, 17853893].
PDCD6IP interacts with UBA1 (BioGRID) [PMID 22863883]; UBA5 (IntAct/BioGRID) [PMID 20562859]; UBA6 (BioGRID) [PMID 22863883]; UBC (IntAct/BioGRID) [PMID 26496610, 28190767, 33141564]; UBE2A (BioGRID) [PMID 28031328]; UBQLN2 (BioGRID) [PMID 33277362]; UQCRQ (BioGRID) [PMID 26344197]; USP53 (BioGRID) [PMID 35654790]; USP7 (BioGRID) [PMID 17927229]; VCAM1 (IntAct/BioGRID) [PMID 19738201, 22623428]; VCP (BioGRID) [PMID 35562734]; VMP1 (IntAct/BioGRID) [PMID 30833792]; VPS28 (HPRD) [PMID 12588984]; VPS37C (BioGRID) [PMID 15509564]; VPS4A (IntAct) [PMID 17853893]; VPS4B (BioGRID) [PMID 14505570, 22939629]; WDR5 (BioGRID) [PMID 25666610]; WWOX (BioGRID) [PMID 30619736]; WWP2 (BioGRID) [PMID 26490116]; YES1 (IntAct/BioGRID/HPRD) [PMID 15557335]; YWHAG (IntAct/BioGRID) [PMID 36931259]; YWHAH (IntAct/BioGRID) [PMID 36931259]; ZFYVE16 (BioGRID) [PMID 34761192]; ZRANB1 (BioGRID) [PMID 35944360].
PDCD6IP is in a complex with SDC1 (IntAct) [PMID 14681455, 16533050, 22743708]; SDCBP (IntAct) [PMID 14681455, 16533050, 22743708].